Organism: Mus musculus
Source: Gene Ontology annotations
Aspect: biological process
Evidence codes: IBA biological aspect of ancestor; IEA electronic annotation; ISO sequence orthology; ISS sequence or structural similarity

Genes annotated directly (3):
- Alkbh1 (alkB homolog 1, histone H2A dioxygenase): involved in, ISS; IBA; IEA; ISO
- Alkbh7 (alkB homolog 7): involved in, ISS; IEA; ISO
- Jmjd6 (jumonji domain containing 6): involved in, ISS; IEA; ISO

GO term: oxidative RNA demethylation
The removal of the methyl group from one or more nucleotides within an RNA molecule involving oxidation (i.e. electron loss) of one or more atoms.
Identifier: GO:0035513
Parent terms: is a RNA modification; is a oxidative demethylation
